# regulation of endoplasmic reticulum tubular network organization

Organism: Gallus gallus
Source: Gene Ontology annotations
Aspect: biological process
Evidence codes: IEA electronic annotation

Any process that modulates the frequency, rate or extent of endoplasmic reticulum tubular network organization.

Genes annotated directly (1):
- ARL6IP1 (ADP ribosylation factor like GTPase 6 interacting protein 1): involved in, IEA

Further genes annotated to more specific terms (2):
- RAB3GAP2 (RAB3 GTPase activating non-catalytic protein subunit 2)
- LNPK (lunapark, ER junction formation factor)

Identifier: GO:1903371
Synonyms: regulation of endoplasmic reticulum tubular network organisation; regulation of ER tubular network organisation; regulation of ER tubular network organization
Parent terms: is a regulation of organelle organization
Regulates: regulates endoplasmic reticulum tubular network organization
Child terms with annotated genes: positive regulation of endoplasmic reticulum tubular network organization (2)
